Organism: Homo sapiens
Source: Harmonizome dataset Reactome Pathways 2024
Set type: pathway
Association: protein-pathway associations from curated pathways
Measurement: association by literature curation

Genes (18):
- GNG5 (G protein subunit gamma 5)
- GNB4 (G protein subunit beta 4)
- GNG10 (G protein subunit gamma 10)
- GNG3 (G protein subunit gamma 3)
- GNG8 (G protein subunit gamma 8)
- GNG4 (G protein subunit gamma 4)
- GNG13 (G protein subunit gamma 13)
- GNG11 (G protein subunit gamma 11)
- BTK (Bruton tyrosine kinase)
- GNB3 (G protein subunit beta 3)
- GNB5 (G protein subunit beta 5)
- GNGT1 (G protein subunit gamma transducin 1)
- GNG2 (G protein subunit gamma 2)
- GNB2 (G protein subunit beta 2)
- GNG12 (G protein subunit gamma 12)
- GNB1 (G protein subunit beta 1)
- GNGT2 (G protein subunit gamma transducin 2)
- GNG7 (G protein subunit gamma 7)

Gene set: G beta:gamma signalling through BTK
Link: https://reactome.org/PathwayBrowser/#/R-HSA-8964315
